Transcription factor: DREB2A (AT5G05410)
Species: Arabidopsis thaliana
Database: AGRIS AtRegNet

Confirmed direct targets, PMID 25533953 (6):
PHV, MYB46, PGSIP3, VND7, NAC083, IRX3
